Organism: Homo sapiens
Source: Harmonizome dataset HPO Gene-Disease Associations
Set type: phenotype
Association: gene-phenotype associations by mapping disease genes to disease phenotypes
Measurement: association by data aggregation

Genes (24):
- SIX3 (SIX homeobox 3)
- NHS (NHS actin remodeling regulator)
- SHH (sonic hedgehog signaling molecule)
- VPS13B (vacuolar protein sorting 13 homolog B)
- EVC (EvC ciliary complex subunit 1)
- CCBE1 (collagen and calcium binding EGF domains 1)
- CREBBP (CREB binding lysine acetyltransferase)
- WNT10A (Wnt family member 10A)
- B3GLCT (beta 3-glucosyltransferase)
- IKBKG (inhibitor of nuclear factor kappa B kinase regulatory subunit gamma)
- FGFR2 (fibroblast growth factor receptor 2)
- BLM (BLM RecQ like helicase)
- ANKRD11 (ankyrin repeat domain 11)
- ALX3 (ALX homeobox 3)
- BCOR (BCL6 corepressor)
- FGF10 (fibroblast growth factor 10)
- EIF4A3 (eukaryotic translation initiation factor 4A3)
- COL11A1 (collagen type XI alpha 1 chain)
- FGFR3 (fibroblast growth factor receptor 3)
- GLI2 (GLI family zinc finger 2)
- NAA10 (N-alpha-acetyltransferase 10, NatA catalytic subunit)
- PTCH1 (patched 1)
- ATRX (ATRX chromatin remodeler)
- CHSY1 (chondroitin sulfate synthase 1)

Gene list: abnormality of the incisor
An abnormality of the Incisor tooth. (Human Phenotype Ontology, HP_0000676)
Link: http://compbio.charite.de/hpoweb/showterm?id=HP:0000676
